# GSTO1

Organism: Homo sapiens
Source: miEAA, NPInter mature

microRNAs (11):
hsa-miR-1252-5p hsa-miR-137-3p hsa-miR-1913 hsa-miR-1976 hsa-miR-3074-3p hsa-miR-324-3p hsa-miR-345-5p hsa-miR-361-3p hsa-miR-4313 hsa-miR-628-3p hsa-miR-758-3p
